Organism: Homo sapiens
Source: Harmonizome
Gene-disease associations curated from genetic association studies

HFE (hemochromatosis; varicose ulcer; disease cluster belonging to disease group hematological (Genetic Association Database))
EPAS1 (erythropoietin)
SLC3A1, SLC40A1, SLC7A9 (cystinuria; An amino acid metabolic disorder that involves the formation of cystine stones in the kidneys, ureter, and bladder. (Human Disease Ontology, DOID_9266))
APOA5, APOE, PPARG, RBP4 (hypertriglyceridemia; metabolic syndrome x; disease cluster belonging to disease group metabolic (Genetic Association Database))
IL1RN (pregnancy outcome; disease cluster belonging to disease group reproduction (Genetic Association Database))
BMP2, COL6A1, RUNX2, VDR (ossification of posterior longitudinal ligament; ossification, heterotopic; disease cluster belonging to disease group unknown (Genetic Association Database))
CAPN10 (polycystic ovary; A complex disorder characterized by infertility, HIRSUTISM; OBESITY; and various menstrual disturbances such as OLIGOMENORRHEA; AMENORRHEA; ANOVULATION. Polycystic ovary syndrome is usually associated with bilateral enlarged ovaries studded with atretic follicles, not with cysts. The term, polycystic ovary, is misleading. (Experimental Factor Ontology, EFO_0000660))
TCEAL1, TP53 (radiation, ionizing, sensitivity to; disease cluster belonging to disease group cancer (Genetic Association Database))
CTLA4, PDCD1, TP53 (choriocarcinoma; hydatidiform mole; disease cluster belonging to disease group cancer (Genetic Association Database))
NQO1 (dyskinesias; dyskinetic syndrome; disease cluster belonging to disease group unknown (Genetic Association Database))
CYP2C19 (esophagitis, peptic; gastroesophageal reflux; peptic esophagitis; disease cluster belonging to disease group unknown (Genetic Association Database))
IL13, IL4, IL4R (conjunctivitis; epidermal necrolysis, toxic; stevens-johnson syndrome; disease cluster belonging to disease group vision (Genetic Association Database))
CHRNA4 (febrile convulsions; Febrile seizures are convulsions induced by a fever in infants or small children and are generally characterized by loss of consciousness and tonic-clonic movements. Most febrile seizures last a minute or two. (Human Phenotype Ontology, HP_0002373))
CFTR (atypical sinopulmonary disease; disease cluster belonging to disease group other (Genetic Association Database))
LTF (keratitis, herpetic; disease cluster belonging to disease group unknown (Genetic Association Database))
HEXA (tay-sachs disease; OMIM mapping confirmed by DO. [SN]. (Human Disease Ontology, DOID_3320))
CYP1A2, GSTM1, GSTT1 (diet effects; disease cluster belonging to disease group metabolic (Genetic Association Database))
A2M (argyrophilic grain disease)
CYP2C9 (acenocoumarol pharmacokinetics; disease cluster belonging to disease group pharmacogenomic (Genetic Association Database))
IL13, IL4, IL5 (schistosomiasis haematobia; disease cluster belonging to disease group infection (Genetic Association Database))
MFRP (hyperopia)
MSRA, NDUFA8 (aging/ telomere length; disease cluster belonging to disease group aging (Genetic Association Database))
ABCB1 (atazanavir pharmacokinetics; hyperbilirubinemia; disease cluster belonging to disease group pharmacogenomic (Genetic Association Database))
NPHP1, RPGRIP1L (joubert syndrome; An autosomal recessive disease that is characterized by congenital malformation of the brainstem and agenesis or hypoplasia of the cerebellar vermis leading to an abnormal respiratory pattern, nystagmus, hypotonia, ataxia, and delay in achieving motor milestones resulting from dysfunction of ciliary proteins (ciliopathy). (Human Disease Ontology, DOID_0050777))
TP53 (ameloblastoma; A cell type benign neoplasm that has_material_basis_in odontogenic epithelium. (Human Disease Ontology, DOID_0050894))
CNTN5, ERBB4, ROBO2 (frontal lobe; Front part of the brain, involved in planning, organizing, problem solving, selective attention, personality and a variety of higher cognitive functions including behavior and emotions. (BRENDA Tissue and Enzyme Source Ontology, BTO_0000484))
SLC6A4 (neuroticism; agreeableness; disease cluster belonging to disease group psych (Genetic Association Database))
MC1R (ephelides; solar lentigines; disease cluster belonging to disease group other (Genetic Association Database))
LRMDA (tamoxifen; A stilbenoid that has formula C26H29NO. (Chemical Entities of Biological Interest Ontology, CHEBI_41774))
APOA5, LPL (anthropometric measures; disease cluster belonging to disease group other (Genetic Association Database))

Collection: GAD Gene-Disease Associations
